Organism: Homo sapiens
Source: Enrichr library Rummagene signatures
Set type: gene sets mined from supplementary tables of open-access papers
Resource: https://rummagene.com/

Labelled down (72):
- ABHD17C (abhydrolase domain containing 17C, depalmitoylase)
- ACP2 (acid phosphatase 2, lysosomal)
- AGBL4 (AGBL carboxypeptidase 4)
- ANKRD52 (ankyrin repeat domain 52)
- APOF (apolipoprotein F)
- ARFGAP2 (ARF GTPase activating protein 2)
- BABAM2 (BRISC and BRCA1 A complex member 2)
- BRSK1 (BR serine/threonine kinase 1)
- CDC42BPB (CDC42 binding protein kinase beta)
- CEMIP (cell migration inducing hyaluronidase 1)
- CNPY2 (canopy FGF signaling regulator 2)
- COQ10A (coenzyme Q10A)
- CS (citrate synthase)
- DDB2 (damage specific DNA binding protein 2)
- EHBP1L1 (EH domain binding protein 1 like 1)
- ESYT1 (extended synaptotagmin 1)
- EXOC3L4 (exocyst complex component 3 like 4)
- FAM89B (family with sequence similarity 89 member B)
- FOSL2 (FOS like 2, AP-1 transcription factor subunit)
- FRMD8 (FERM domain containing 8)
- FRMD8P1 (FERM domain containing 8 pseudogene 1)
- GARIN5B (golgi associated RAB2 interactor family member 5B)
- IGF2 (insulin like growth factor 2)
- IL23A (interleukin 23 subunit alpha)
- IRAK1BP1 (interleukin 1 receptor associated kinase 1 binding protein 1)
- ISOC2 (isochorismatase domain containing 2)
- KCNAB1 (potassium voltage-gated channel subfamily A regulatory beta subunit 1)
- KCNK7 (potassium two pore domain channel subfamily K member 7)
- KMT5C (lysine methyltransferase 5C)
- LMBR1 (limb development membrane protein 1)
- LTBP3 (latent transforming growth factor beta binding protein 3)
- MADD (MAP kinase activating death domain)
- MAP3K11 (mitogen-activated protein kinase kinase kinase 11)
- MBD3L1 (methyl-CpG binding domain protein 3 like 1)
- MESD (mesoderm development LRP chaperone)
- MYBPC3 (myosin binding protein C3)
- MYL6 (myosin light chain 6)
- MYL6B (myosin light chain 6B)
- NABP2 (nucleic acid binding protein 2)
- NPPC (natriuretic peptide C)
- NR1H3 (nuclear receptor subfamily 1 group H member 3)
- PACSIN3 (protein kinase C and casein kinase substrate in neurons 3)
- PAN2 (poly(A) specific ribonuclease subunit PAN2)
- PHIP (PHIP subunit of CUL4-Ring ligase complex)
- PLB1 (phospholipase B1)
- POMT1 (protein O-mannosyltransferase 1)
- PRRC2B (proline rich coiled-coil 2B)
- RAPGEF1 (Rap guanine nucleotide exchange factor 1)
- RNF32 (ring finger protein 32)
- RNF41 (ring finger protein 41)
- RPL28 (ribosomal protein L28)
- SBK2 (SH3 domain binding kinase family member 2)
- SBK3 (SH3 domain binding kinase family member 3)
- SCYL1 (SCY1 like pseudokinase 1)
- SHISA7 (shisa family member 7)
- SLC25A45 (solute carrier family 25 member 45)
- SLC39A5 (solute carrier family 39 member 5)
- SLC8A1 (solute carrier family 8 member A1)
- SMARCC2 (SWI/SNF related BAF chromatin remodeling complex subunit C2)
- SPI1 (Spi-1 proto-oncogene)
- SSC5D (scavenger receptor cysteine rich family member with 5 domains)
- STAT2 (signal transducer and activator of transcription 2)
- TH (tyrosine hydroxylase)
- TMEM150B (transmembrane protein 150B)
- TMEM190 (transmembrane protein 190)
- TMEM238 (transmembrane protein 238)
- TNFAIP2 (TNF alpha induced protein 2)
- UBE2S (ubiquitin conjugating enzyme E2 S)
- UCK1 (uridine-cytidine kinase 1)
- ZNF628 (zinc finger protein 628)
- ZNRD2 (zinc ribbon domain containing 2)
- ZWINT (ZW10 interacting kinetochore protein)

Set: PMC9036065-Table8.XLSX-SP42 Vs SP LP42 Down-Targets
Study: PMC9036065
